Organism: Mus musculus
Source: Mouse Genome Informatics, Mammalian Phenotype annotations of single-gene genotypes

Genes whose perturbation gives this phenotype (2):
- Grin1 (glutamate receptor, ionotropic, NMDA1 (zeta 1)): Grin1<tm1Cur>/Grin1<tm1Cur> PMID:8060614; Grin1<tm1Stl>/Grin1<tm1Stl> PMID:8313466; Grin1<tm1Cur>/Grin1<tm1.1Phs> PMID:10729336
- Grin2b (glutamate receptor, ionotropic, NMDA2B (epsilon 2)): Grin2b<tm1Mim>/Grin2b<tm1Mim> PMID:8789948

Phenotype: absence of NMDA-mediated synaptic currents
absence of a measured amplitude, current density or duration of response to stimulation of NMDA receptors
Identifier: MP:0001901
Synonyms: absence of NMDA -mediated synaptic currents: CA1 region
Parent terms: is a abnormal NMDA-mediated synaptic currents
